# ubiquitin activating enzyme activity

Organism: Mus musculus
Source: Gene Ontology annotations
Aspect: molecular function
Evidence codes: IBA biological aspect of ancestor; IDA direct assay; IEA electronic annotation; IMP mutant phenotype; ISO sequence orthology; ISS sequence or structural similarity

Catalysis of the reaction: E1 + ubiquitin + ATP--> E1-ubiquitin + AMP + PPi, where the E1-ubiquitin linkage is a thioester bond between the C-terminal glycine of Ub and a sulfhydryl side group of an E1 cysteine residue. This is the first step in a cascade of reactions in which ubiquitin is ultimately added to a protein substrate.

Genes annotated directly (3):
- Uba1y (ubiquitin-activating enzyme, Chr Y): enables, IMP PMID:6327059; IEA; ISS; IBA
- Uba6 (ubiquitin-like modifier activating enzyme 6): enables, IMP PMID:23499007; IEA; IBA
- Uba1 (ubiquitin-like modifier activating enzyme 1): enables, IDA PMID:1511901; IEA; ISO; IBA

Identifier: GO:0004839
Parent terms: is a ubiquitin-like modifier activating enzyme activity
